Brain_CT2_DLIT 149
Homo sapiens, Harmonizome dataset HuBMAP ASCT+B Augmented with RNA-seq Coexpression

Set type: cell type
Association: gene-cell type associations from curated genetic association studies
Measurement: association by various assays and literature curation

Genes (10):
- TESPA1 (thymocyte expressed, positive selection associated 1)
- CD247 (CD247 molecule)
- ZNF831 (zinc finger protein 831)
- CD3E (CD3 epsilon subunit of T-cell receptor complex)
- THEMIS (thymocyte selection associated)
- SH2D1A (SH2 domain containing 1A)
- TRAT1 (T cell receptor associated transmembrane adaptor 1)
- CD3G (CD3 gamma subunit of T-cell receptor complex)
- UBASH3A (ubiquitin associated and SH3 domain containing A)
- ITK (IL2 inducible T cell kinase)
